GO term: voltage-gated calcium channel activity involved in cardiac muscle cell action potential
Species: Macaca mulatta
Database: Gene Ontology annotations
Description: Enables the transmembrane transfer of a calcium ion by a voltage-gated channel across the plasma membrane of a cardiac muscle cell that contributes to the depolarization phase of an action potential. A voltage-gated channel is a channel whose open state is dependent on the voltage across the membrane in which it is embedded.
Identifier: GO:0086007
Parent terms: is a voltage-gated calcium channel activity
Child terms with annotated genes: voltage-gated calcium channel activity involved in AV node cell action potential (2); voltage-gated calcium channel activity involved in bundle of His cell action potential (1); voltage-gated calcium channel activity involved SA node cell action potential (1)
Aspect: molecular function
Evidence codes: IEA electronic annotation

Genes annotated directly (3):
- CACNA1D (calcium voltage-gated channel subunit alpha1 D): enables, IEA
- CACNB2 (calcium voltage-gated channel auxiliary subunit beta 2): contributes to, IEA
- CACNA1C (calcium voltage-gated channel subunit alpha1 C): enables, IEA

Further genes annotated to more specific terms (1):
- CACNA2D1 (calcium voltage-gated channel auxiliary subunit alpha2delta 1)
